protein oxidation
Macaca mulatta, Gene Ontology annotations

The modification of a protein amino acid by oxidation.

Identifier: GO:0018158
Synonyms: protein amino acid oxidation
Parent terms: is a protein modification process
Aspect: biological process
Evidence codes: ISS sequence or structural similarity

Genes annotated directly (1):
- APOA2 (apolipoprotein A2): involved in, ISS
